Organism: Homo sapiens
Source: miEAA, miRWalk GO mature

microRNAs (16):
hsa-miR-1-3p hsa-miR-124-3p hsa-miR-128-3p hsa-miR-130b-3p hsa-miR-148b-3p hsa-miR-16-5p hsa-miR-181a-5p hsa-miR-186-5p hsa-miR-19b-3p hsa-miR-26b-5p hsa-miR-29b-3p hsa-miR-30a-5p hsa-miR-30e-5p hsa-miR-335-5p hsa-miR-423-5p hsa-miR-652-3p

microRNA set: GO0060627 regulation of vesicle mediated transport
